# vitamin D-dependent rickets type 2A

Organism: Mus musculus
Source: Rat Genome Database disease ontology annotations
Evidence codes: IMP mutant phenotype; ISO sequence orthology

A vitamin D-dependent rickets that is characterized by abnormally high levels of calcitriol and that has material basis in mutation in the gene encoding the vitamin D receptor (VDR) on chromosome 12q.

Genes annotated directly (1):
- Vdr (vitamin D (1,25-dihydroxyvitamin D3) receptor): IMP PMID:9275211; ISO from CTD; ISO from OMIM; 4 more | treatment, IMP PMID:24693968; ISO PMID:32231239

Identifier: DOID:0080884
Synonyms: generalized resistance to 1,25-dihydroxyvitamin D; HVDRR; hypocalcemic vitamin D-resistant rickets; PDDR IIA; Pseudovitamin D-Deficiency, Type IIA; rickets-alopecia syndrome
Parent terms: is a autosomal recessive disease; is a vitamin D-dependent rickets
